Organism: Escherichia coli K-12
Source: Gene Ontology annotations
Aspect: biological process
Evidence codes: IBA biological aspect of ancestor; IDA direct assay; IEA electronic annotation

Genes annotated directly (5):
- nikD (Ni(2(+)) ABC transporter ATP binding subunit NikD): involved in, IBA
- yejA (oligopeptide ABC transporter periplasmic binding protein YejA): involved in, IEA
- yejB (putative oligopeptide ABC transporter membrane subunit YejB): acts upstream of or within, IDA PMID:21602342
- yejE (putative oligopeptide ABC transporter membrane subunit YejE): acts upstream of or within, IDA PMID:21602342 | involved in, IBA
- yejF (oligopeptide ABC transporter ATP binding subunit YejF): acts upstream of or within, IDA PMID:21602342 | involved in, IBA

Further genes annotated to more specific terms (30):
- abgT (p-aminobenzoyl glutamate:H(+) symporter)
- bcr (multidrug efflux pump Bcr)
- cydC (heme ABC transporter subunit CydC)
- cydD (heme ABC transporter subunit CydD)
- ddpB (putative D,D-dipeptide ABC transporter membrane subunit DdpB)
- ddpC (putative D,D-dipeptide ABC transporter membrane subunit DdpC)
- dppA (dipeptide ABC transporter periplasmic binding protein)
- dppB (dipeptide ABC transporter membrane subunit DppB)
- dppC (dipeptide ABC transporter membrane subunit DppC)
- dppD (dipeptide ABC transporter ATP binding subunit DppD)
- dppF (dipeptide ABC transporter ATP binding subunit DppF)
- dtpA (dipeptide/tripeptide:H(+) symporter DtpA)
- dtpB (dipeptide/tripeptide:H(+) symporter DtpB)
- dtpC (dipeptide/tripeptide:H(+) symporter DtpC)
- dtpD (dipeptide:H(+) symporter DtpD)
- gsiA (glutathione ABC transporter ATP binding subunit GsiA)
- gsiC (glutathione ABC transporter membrane subunit GsiC)
- gsiD (glutathione ABC transporter membrane subunit GsiD)
- mdtK (multidrug efflux pump MdtK)
- mppA (murein tripeptide ABC transporter periplasmic binding protein)
- nikB (Ni(2(+)) ABC transporter membrane subunit NikB)
- nikC (Ni(2(+)) ABC transporter membrane subunit NikC)
- oppA (oligopeptide ABC transporter periplasmic binding protein)
- oppB (murein tripeptide ABC transporter/oligopeptide ABC transporter inner membrane subunit OppB)
- oppC (murein tripeptide ABC transporter/oligopeptide ABC transporter inner membrane subunit OppC)
- oppD (murein tripeptide ABC transporter/oligopeptide ABC transporter ATP binding subunit OppD)
- oppF (murein tripeptide ABC transporter/oligopeptide ABC transporter ATP binding subunit OppF)
- sapB (putrescine ABC exporter membrane subunit SapB)
- ydeE (dipeptide exporter)
- yeeO (FMN/FAD exporter)

GO term: oligopeptide transmembrane transport
The process in which an oligopeptide is transported across a membrane. Oligopeptides are molecules that contain a small number (2 to 20) of amino-acid residues connected by peptide linkages.
Identifier: GO:0035672
Synonyms: oligopeptide membrane transport
Parent terms: is a oligopeptide transport; is a transmembrane transport
Child terms with annotated genes: dipeptide transmembrane transport (20); tripeptide transmembrane transport (13); oligopeptide import across plasma membrane (6)
